Organism: Bos taurus
Source: Gene Ontology annotations
Aspect: biological process
Evidence codes: IBA biological aspect of ancestor; IEA electronic annotation

Genes annotated directly (3):
- CYP7A1 (cytochrome P450 family 7 subfamily A member 1): involved in, IEA
- FGFR4 (fibroblast growth factor receptor 4): involved in, IBA; IEA
- SIRT1 (sirtuin 1): involved in, IEA

Further genes annotated to more specific terms (3):
- NR1D1 (nuclear receptor subfamily 1 group D member 1)
- PROX1 (prospero homeobox 1)
- FGF19 (fibroblast growth factor 19)

GO term: regulation of bile acid biosynthetic process
Any process that modulates the frequency, rate or extent of the chemical reactions and pathways resulting in the formation of bile acids.
Identifier: GO:0070857
Synonyms: regulation of bile acid anabolism; regulation of bile acid biosynthesis; regulation of bile acid formation; regulation of bile acid synthesis
Parent terms: is a regulation of ketone metabolic process; is a regulation of steroid biosynthetic process; is a regulation of small molecule metabolic process
Regulates: regulates bile acid biosynthetic process
Child terms with annotated genes: negative regulation of bile acid biosynthetic process (2); positive regulation of bile acid biosynthetic process (1)
